Hematopoietic Progenitor Cell Bone Marrow Mouse
Mus musculus, Enrichr library CellMarker 2024

Set type: marker genes of a cell type
Resource: http://bio-bigdata.hrbmu.edu.cn/CellMarker/

Genes (17):
- Egfl7 (EGF-like domain 7)
- Epas1 (endothelial PAS domain protein 1)
- Flt3 (FMS-like tyrosine kinase 3)
- Gfi1 (growth factor independent 1 transcription repressor)
- Hoxa3 (homeobox A3)
- Hoxa9 (homeobox A9)
- Hoxb2 (homeobox B2)
- Hoxb6 (homeobox B6)
- Kit (Kit proto-oncogene receptor tyrosine kinase)
- Klf1 (Kruppel-like transcription factor 1 (erythroid))
- Lmo2 (LIM domain only 2)
- Meis1 (Meis homeobox 1)
- Mpl (Mpl proto-oncogene, thrombopoietin receptor)
- Myl10 (myosin, light chain 10, regulatory)
- Prtn3 (proteinase 3)
- Slamf1 (signaling lymphocytic activation molecule family member 1)
- Vwf (Von Willebrand factor)
